Organism: Xenopus tropicalis
Source: Alliance of Genome Resources disease annotations
Evidence codes: IEA electronic annotation

Associated genes (3):
- fermt1 (FERM domain containing kindlin 1): implicated via orthology, IEA based on FERMT1 (Hsa), Fermt1 (Mmu), unc-112 (Cel)
- fermt2 (FERM domain containing kindlin 2): implicated via orthology, IEA based on unc-112 (Cel)
- fermt3 (FERM domain containing kindlin 3): implicated via orthology, IEA based on unc-112 (Cel)

Disease: Kindler syndrome
A skin disease characterized by congenital blistering, skin atrophy, photosensitivity, skin fragility, and scaling.
Identifier: DOID:0060472
Synonyms: Bullous acrokeratotic poikiloderma of kindler and weary; Congenital bullous poikiloderma; FERMT1-RELATED CONDITION; FERMT1-RELATED DISORDERS; hereditary acrokeratotic poikiloderma of Kindler-Weary; Kindler's syndrome
Parent terms: is a epidermolysis bullosa; is a photosensitivity disease; is a periodontal disease; is a Blister
